GO Biological Process 2018
Organism: Drosophila melanogaster
Source: FlyEnrichr
Each entry lists genes annotated to a Gene Ontology biological process.

## proximal/distal pattern formation (GO:0009954)
Genes: spen, lin, Dll, Gli, cora, hth, Fbxl7

## mesodermal cell fate determination (GO:0007500)
Genes: sna, twi, mam, pan, htl

## regulation of stress fiber assembly (GO:0051492)
Genes: RhoGEF4, Fhos, Abi, mys, CG43658, RhoGAP68F, Rok, if

## embryonic epithelial tube formation (GO:0001838)
Genes: Mmp1, kkv, Mmp2, knk, mmy

## intrinsic apoptotic signaling pathway by p53 class mediator (GO:0072332)
Genes: wts, Brca2, spel1, lok, hpo, p53

## regulation of DNA repair (GO:0006282)
Genes: Parg, hyd, lok, Dek, RpS3, p53, eya, ctrip

## miRNA metabolic process (GO:0010586)
Genes: loqs, mael, Nbr, Dis3l2, CG11342

## G-protein coupled glutamate receptor signaling pathway (GO:0007216)
Genes: boss, inaE, CG32447, mtt, mGluR, homer

## regulation of synaptic transmission, glutamatergic (GO:0051966)
Genes: boss, Dysb, Prosap, CG32447, stg1, mtt, Ih, mGluR

## mitochondrial ribosome assembly (GO:0061668)
Genes: CG1662, CG32263, CG32262, CG15390, CG5906, mTerf3

## positive regulation of neuron projection development (GO:0010976)
Genes: TBPH, Rop, twf, dar1, PlexA, PlexB, mas

## mesoderm morphogenesis (GO:0048332)
Genes: gol, miple2, slp1, wg, nst, miple1

## histone H4-K16 acetylation (GO:0043984)
Genes: dgt1, CG12316, mof, Rcd1, msl-1, msl-3, msl-2

## polarity specification of dorsal/ventral axis (GO:0009951)
Genes: spn-E, sel, spn-B, spn-A, spn-D, mus301

## polarity specification of anterior/posterior axis (GO:0009949)
Genes: spn-E, spn-B, spn-A, spn-D, mus301

## signal transduction in response to DNA damage (GO:0042770)
Genes: mus201, mof, lok, PhKgamma, p53, Gen, nbs

## detection of mechanical stimulus involved in sensory perception (GO:0050974)
Genes: ppk26, hmw, pain, Fmr1, ppk, Dscam1, nompC, rpk

## meiotic sister chromatid cohesion (GO:0051177)
Genes: ord, BubR1, sunn, solo, Bub1

## chondroitin sulfate metabolic process (GO:0030204)
Genes: beta4GalT7, Csgalnact, sgl, GlcAT-I, oxt, Chsy, beta3GalTII

## regulation of response to oxidative stress (GO:1902882)
Genes: Trap1, p38a, iPLA2-VIA, park, p38c, p38b

## digestive tract mesoderm development (GO:0007502)
Genes: pim, scw, wb, thr, sli

## pteridine metabolic process (GO:0019889)
Genes: pr, se, Pu, dor, pn

## cyclic nucleotide biosynthetic process (GO:0009190)
Genes: rut, CG3216, CG31183, CG33958, CG10738, Gyc32E, Gyc76C, CG34357

## purine nucleobase metabolic process (GO:0006144)
Genes: pug, CG6106, Prat, ry, DhpD, CG30016

## xanthine catabolic process (GO:0009115)
Genes: AOX3, ry, AOX4, AOX1, AOX2

## Golgi to vacuole transport (GO:0006896)
Genes: comm, Vps52, g, scat, Vti1a, Vti1b, comt, Membrin

## septin ring organization (GO:0031106)
Genes: Septin5, Septin4, CG30183, Septin2, Septin1, pnut, scra

## positive regulation of proteolysis involved in cellular protein catabolic process (GO:1903052)
Genes: trbl, rpr, sgg, Fbl6, Tnks, Usp2, CG9951

## regulation of actomyosin structure organization (GO:0110020)
Genes: sals, sti, mys, Ocrl, if, step

## regulation of compound eye cone cell fate specification (GO:0042682)
Genes: Su(H), sv, chn, ttk, S6kII

## negative regulation of axon extension involved in axon guidance (GO:0048843)
Genes: Sema2a, Sema1a, Sema2b, Sema1b, tap, Sema5c

## striated muscle contraction (GO:0006941)
Genes: bt, CG2121, KCNQ, tn, up

## epithelial tube formation (GO:0072175)
Genes: ct, kkv, Kr, knk, trh, mmy, wg

## specification of segmental identity, trunk (GO:0035292)
Genes: rt, Pc, Abd-B, Antp, caly, tsh, Ubx

## vesicle transport along microtubule (GO:0047496)
Genes: milt, nudE, Dhc64C, unc-104, Lis-1, DCTN1-p150

## myosin filament assembly (GO:0031034)
Genes: zip, unc-45, bt, fln, sqh

## cation homeostasis (GO:0055080)
Genes: Shawn, unc80, ATP7, MtnD, MtnA, MtnB, MtnC

## cellular biogenic amine biosynthetic process (GO:0042401)
Genes: t, CG5235, w, olf413, Tbh, SpdS

## regulation of autophagosome maturation (GO:1901096)
Genes: Rab21, Sbf, Mitf, ema, CG8155

## postsynaptic membrane assembly (GO:0097104)
Genes: Gli, Nlg1, CG10339, Nrx-1, Nlg3, Nlg2, Nlg4

